GO term: positive regulation of hippo signaling
Species: Xenopus tropicalis
Database: Gene Ontology annotations
Description: Any process that activates or increases the frequency, rate or extent of hippo signaling.
Identifier: GO:0035332
Synonyms: positive regulation of hippo signaling pathway
Parent terms: is a regulation of hippo signaling; is a positive regulation of intracellular signal transduction
Regulates: positively regulates hippo signaling
Aspect: biological process
Evidence codes: IBA biological aspect of ancestor; IEA electronic annotation

Genes annotated directly (1):
- LOC100494953 (neural-cadherin): acts upstream of or within, IEA

Genes annotated directly: involved in, IBA (5):
- coro7 (coronin 7)
- frmd6 (FERM domain containing 6)
- ptpn14 (protein tyrosine phosphatase, non-receptor type 14)
- ptpn21 (protein tyrosine phosphatase non-receptor type 21)
- schip1 (schwannomin interacting protein 1)
